# neuronal-glial interaction involved in cerebral cortex radial glia guided migration

Organism: Gallus gallus
Source: Gene Ontology annotations
Aspect: biological process
Evidence codes: IEA electronic annotation

The changes in adhesion between neuronal cells and glial cells as a component of the process of cerebral cortex glial-mediated radial cell migration.

Genes annotated directly (1):
- LAMB1 (laminin subunit beta 1): involved in, IEA

Identifier: GO:0021812
Synonyms: neuronal-glial interaction involved in cerebral cortex glial-mediated radial migration
Parent terms: is a cell-cell adhesion; part of cerebral cortex radial glia-guided migration
